Term: ICD10:Q935
Species: Homo sapiens
Database: DISEASES (Jensen lab), knowledge channel; confidence from 1 to 5

Genes annotated directly (3):
- AANAT (aralkylamine N-acetyltransferase): confidence 5, MedlinePlus
- OCA2 (OCA2 melanosomal transmembrane protein): confidence 5, MedlinePlus
- UBE3A (ubiquitin protein ligase E3A): confidence 5, MedlinePlus
